# NAC083 binding targets (part 2 of 2)

Organism: Arabidopsis thaliana
Source: Plant Cistrome DAP-seq (O'Malley et al. 2016)
Assay: DAP-seq on native, methylated leaf genomic DNA
Peaks: 11877
Target rule: peak summit from 1,000 bp upstream to 200 bp downstream of the gene start

Genes with a peak near their start, continued:
AT4G11680, AT4G11690, AT4G11700, AT4G11860, AT4G11910, AT4G11970, AT4G12050, AT4G12065, AT4G12100, AT4G12170, AT4G12190, AT4G12270, AT4G12382, AT4G12735, AT4G12950, AT4G13110, AT4G13500, AT4G13505, AT4G13630, AT4G13790, AT4G13840, AT4G14100, AT4G14103, AT4G14226, AT4G14342,
AT4G14345, AT4G14530, AT4G14615, AT4G14780, AT4G14815, AT4G14970, AT4G14990, AT4G15040, AT4G15150, AT4G15545, AT4G15700, AT4G15765, AT4G15770, AT4G15810, AT4G15820, AT4G15955, AT4G15970, AT4G16030, AT4G16050, AT4G16146, AT4G16180, AT4G16190, AT4G16230, AT4G16355, AT4G16450,
AT4G16563, AT4G16720, AT4G16745, AT4G16748, AT4G16830, AT4G16930, AT4G17020, AT4G17210, AT4G17260, AT4G17270, AT4G17565, AT4G17585, AT4G17610, AT4G17612, AT4G17650, AT4G17700, AT4G17713, AT4G17790, AT4G17940, AT4G17990, AT4G18080, AT4G18090, AT4G18180, AT4G18425, AT4G18860,
AT4G18900, AT4G18920, AT4G19050, AT4G19130, AT4G19150, AT4G19180, AT4G19360, AT4G19370, AT4G19440, AT4G19570, AT4G19580, AT4G19720, AT4G19770, AT4G19800, AT4G19820, AT4G19900, AT4G20000, AT4G20095, AT4G20100, AT4G20190, AT4G20250, AT4G20330, AT4G20340, AT4G20430, AT4G20690,
AT4G20700, AT4G20820, AT4G20860, AT4G21250, AT4G21260, AT4G21300, AT4G21445, AT4G21920, AT4G21926, AT4G22160, AT4G22190, AT4G22240, AT4G22250, AT4G22265, AT4G22305, AT4G22310, AT4G22470, AT4G22592, AT4G22610, AT4G22640, AT4G22750, AT4G22754, AT4G22785, AT4G23330, AT4G23360,
AT4G23510, AT4G23580, AT4G23780, AT4G23900, AT4G24070, AT4G24170, AT4G24290, AT4G24350, AT4G24440, AT4G24910, AT4G25070, AT4G25170, AT4G25435, AT4G25680, AT4G25740, AT4G25800, AT4G25845, AT4G25920, AT4G26060, AT4G26095, AT4G26120, AT4G26255, AT4G26370, AT4G26375, AT4G26380,
AT4G26582, AT4G26790, AT4G26830, AT4G26880, AT4G26920, AT4G27020, AT4G27395, AT4G27660, AT4G27875, AT4G27880, AT4G27900, AT4G28200, AT4G28330, AT4G28370, AT4G28380, AT4G28430, AT4G28450, AT4G28460, AT4G28690, AT4G28790, AT4G29030, AT4G29103, AT4G29110, AT4G29120, AT4G29240,
AT4G29310, AT4G29450, AT4G29560, AT4G29570, AT4G29580, AT4G29620, AT4G29630, AT4G29650, AT4G29710, AT4G29905, AT4G29950, AT4G29970, AT4G30020, AT4G30030, AT4G30050, AT4G30150, AT4G30240, AT4G30260, AT4G30310, AT4G30350, AT4G30400, AT4G30490, AT4G30500, AT4G30662, AT4G30670,
AT4G30790, AT4G30872, AT4G31030, AT4G31070, AT4G31140, AT4G31170, AT4G31240, AT4G31248, AT4G31250, AT4G31265, AT4G31330, AT4G31460, AT4G31510, AT4G31520, AT4G31530, AT4G31620, AT4G31660, AT4G31960, AT4G32080, AT4G32440, AT4G32560, AT4G32785, AT4G32790, AT4G32924, AT4G32930,
AT4G32960, AT4G33150, AT4G33467, AT4G33560, AT4G33840, AT4G33860, AT4G33980, AT4G34170, AT4G34215, AT4G34220, AT4G34320, AT4G34330, AT4G34360, AT4G34380, AT4G34560, AT4G34730, AT4G34930, AT4G34950, AT4G35030, AT4G35589, AT4G35670, AT4G35680, AT4G35850, AT4G35985, AT4G36010,
AT4G36052, AT4G36120, AT4G36130, AT4G36230, AT4G36268, AT4G36420, AT4G36610, AT4G36680, AT4G36700, AT4G36790, AT4G36970, AT4G37170, AT4G37175, AT4G37190, AT4G37295, AT4G37380, AT4G37409, AT4G37420, AT4G37510, AT4G37710, AT4G37810, AT4G37820, AT4G37860, AT4G37880, AT4G38060,
AT4G38070, AT4G38250, AT4G38552, AT4G38560, AT4G38690, AT4G38825, AT4G38870, AT4G38900, AT4G39020, AT4G39110, AT4G39290, AT4G39300, AT4G39345, AT4G39530, AT4G39610, AT4G39615, AT4G39670, AT4G39795, AT4G39840, AT4G39955, AT4G40065, AT4G40070, AT5G01030, AT5G01070, AT5G01120,
AT5G01150, AT5G01215, AT5G01320, AT5G01660, AT5G01734, AT5G01740, AT5G01780, AT5G01890, AT5G02000, AT5G02090, AT5G02170, AT5G02180, AT5G02230, AT5G02385, AT5G02460, AT5G02570, AT5G02590, AT5G02830, AT5G02940, AT5G02950, AT5G02960, AT5G02970, AT5G03310, AT5G03350, AT5G03360,
AT5G03450, AT5G03452, AT5G03480, AT5G03490, AT5G03510, AT5G03580, AT5G03590, AT5G03620, AT5G03668, AT5G03870, AT5G03930, AT5G04000, AT5G04030, AT5G04080, AT5G04250, AT5G04267, AT5G04350, AT5G04386, AT5G04710, AT5G04760, AT5G04830, AT5G04840, AT5G04980, AT5G05050, AT5G05250,
AT5G05330, AT5G05657, AT5G05750, AT5G05790, AT5G05795, AT5G05880, AT5G05900, AT5G05910, AT5G06010, AT5G06120, AT5G06700, AT5G07030, AT5G07090, AT5G07135, AT5G07600, AT5G07610, AT5G07820, AT5G07910, AT5G08250, AT5G09340, AT5G09430, AT5G09560, AT5G09770, AT5G09850, AT5G10210,
AT5G10340, AT5G10570, AT5G10620, AT5G10650, AT5G10660, AT5G11310, AT5G11470, AT5G11620, AT5G11660, AT5G11820, AT5G11830, AT5G11870, AT5G11960, AT5G11990, AT5G12010, AT5G12050, AT5G12110, AT5G13340, AT5G13350, AT5G13380, AT5G13520, AT5G13760, AT5G13880, AT5G14011, AT5G14260,
AT5G14330, AT5G14520, AT5G14602, AT5G14690, AT5G14700, AT5G14730, AT5G14850, AT5G14860, AT5G14890, AT5G14940, AT5G14980, AT5G14990, AT5G15110, AT5G15190, AT5G15220, AT5G15320, AT5G15570, AT5G16120, AT5G16140, AT5G16285, AT5G16286, AT5G16360, AT5G16420, AT5G16453, AT5G16920,
AT5G17080, AT5G17090, AT5G17233, AT5G17250, AT5G17262, AT5G17350, AT5G17380, AT5G17390, AT5G17700, AT5G17730, AT5G17760, AT5G17830, AT5G17847, AT5G17850, AT5G17980, AT5G18015, AT5G18030, AT5G18090, AT5G18310, AT5G18420, AT5G18490, AT5G18640, AT5G18661, AT5G18755, AT5G18780,
AT5G18850, AT5G18910, AT5G18920, AT5G18970, AT5G19050, AT5G19100, AT5G19150, AT5G19580, AT5G19760, AT5G19850, AT5G19860, AT5G19870, AT5G20030, AT5G20060, AT5G20110, AT5G20640, AT5G20660, AT5G20940, AT5G20950, AT5G21080, AT5G21900, AT5G22040, AT5G22160, AT5G22190, AT5G22210,
AT5G22270, AT5G22545, AT5G22660, AT5G22670, AT5G22791, AT5G22850, AT5G23170, AT5G23280, AT5G23340, AT5G23360, AT5G23390, AT5G23460, AT5G23520, AT5G23535, AT5G23710, AT5G23750, AT5G23950, AT5G23970, AT5G24000, AT5G24010, AT5G24040, AT5G24080, AT5G24390, AT5G24570, AT5G24810,
AT5G24820, AT5G24870, AT5G24879, AT5G24880, AT5G24940, AT5G25040, AT5G25050, AT5G25102, AT5G25320, AT5G25340, AT5G25420, AT5G25430, AT5G25470, AT5G25475, AT5G25520, AT5G25550, AT5G25560, AT5G25840, AT5G25930, AT5G26080, AT5G26100, AT5G26114, AT5G26130, AT5G26250, AT5G26300,
AT5G26640, AT5G26731, AT5G26810, AT5G27220, AT5G27310, AT5G27370, AT5G27920, AT5G27930, AT5G27945, AT5G27980, AT5G28210, AT5G28237, AT5G28320, AT5G28823, AT5G31412, AT5G32597, AT5G33370, AT5G33421, AT5G35160, AT5G35610, AT5G35631, AT5G35640, AT5G35660, AT5G35830, AT5G35950,
AT5G36002, AT5G36960, AT5G37000, AT5G37050, AT5G37140, AT5G37160, AT5G37220, AT5G37320, AT5G37540, AT5G37900, AT5G37970, AT5G38000, AT5G38030, AT5G38250, AT5G38270, AT5G38314, AT5G38386, AT5G38396, AT5G38490, AT5G38600, AT5G38610, AT5G38700, AT5G38850, AT5G38940, AT5G39390,
AT5G39450, AT5G39480, AT5G39520, AT5G39940, AT5G40040, AT5G40180, AT5G40450, AT5G40690, AT5G40720, AT5G41170, AT5G41250, AT5G41300, AT5G41590, AT5G41740, AT5G41774, AT5G41780, AT5G42010, AT5G42050, AT5G42053, AT5G42060, AT5G42070, AT5G42203, AT5G42410, AT5G42490, AT5G42510,
AT5G42655, AT5G42850, AT5G42895, AT5G42940, AT5G43400, AT5G43450, AT5G43455, AT5G43460, AT5G43520, AT5G43590, AT5G43830, AT5G44260, AT5G44345, AT5G44375, AT5G44390, AT5G44550, AT5G44562, AT5G44630, AT5G44960, AT5G44990, AT5G45200, AT5G45350, AT5G45530, AT5G45630, AT5G45990,
AT5G46010, AT5G46060, AT5G46090, AT5G46105, AT5G46300, AT5G46440, AT5G46460, AT5G46490, AT5G46510, AT5G46530, AT5G46640, AT5G46680, AT5G46970, AT5G47150, AT5G47306, AT5G47440, AT5G47590, AT5G47740, AT5G48130, AT5G48190, AT5G48205, AT5G48210, AT5G48310, AT5G48480, AT5G48510,
AT5G48680, AT5G48690, AT5G48710, AT5G48730, AT5G49280, AT5G49334, AT5G49350, AT5G49448, AT5G49600, AT5G49640, AT5G49690, AT5G49850, AT5G49900, AT5G49990, AT5G50130, AT5G50230, AT5G50423, AT5G50500, AT5G50880, AT5G50890, AT5G51110, AT5G51260, AT5G51440, AT5G51470, AT5G51500,
AT5G51795, AT5G51830, AT5G51930, AT5G52050, AT5G52270, AT5G52330, AT5G52390, AT5G52420, AT5G52480, AT5G52490, AT5G52710, AT5G52780, AT5G52990, AT5G53110, AT5G53340, AT5G53380, AT5G53440, AT5G53490, AT5G53592, AT5G53620, AT5G53635, AT5G53640, AT5G53650, AT5G53700, AT5G53770,
AT5G53920, AT5G53960, AT5G54010, AT5G54020, AT5G54040, AT5G54130, AT5G54375, AT5G54410, AT5G54420, AT5G54540, AT5G54820, AT5G54865, AT5G54870, AT5G54930, AT5G54940, AT5G55055, AT5G55060, AT5G55100, AT5G55110, AT5G55150, AT5G55210, AT5G55220, AT5G55350, AT5G55410, AT5G55460,
AT5G55660, AT5G55840, AT5G55950, AT5G56060, AT5G56160, AT5G56520, AT5G56530, AT5G56980, AT5G57040, AT5G57060, AT5G57070, AT5G57080, AT5G57270, AT5G57345, AT5G57510, AT5G57610, AT5G57720, AT5G57730, AT5G57820, AT5G57860, AT5G57960, AT5G57970, AT5G58000, AT5G58120, AT5G58412,
AT5G58570, AT5G58575, AT5G58920, AT5G59050, AT5G59055, AT5G59350, AT5G59390, AT5G59395, AT5G59400, AT5G59540, AT5G59960, AT5G60060, AT5G60070, AT5G60080, AT5G60250, AT5G60370, AT5G60520, AT5G60580, AT5G60650, AT5G60710, AT5G60730, AT5G60805, AT5G61090, AT5G61180, AT5G61340,
AT5G61360, AT5G61510, AT5G61880, AT5G61890, AT5G62150, AT5G62280, AT5G62300, AT5G62440, AT5G62460, AT5G62510, AT5G62580, AT5G62800, AT5G63135, AT5G63170, AT5G63225, AT5G63240, AT5G63690, AT5G64110, AT5G64190, AT5G64230, AT5G64450, AT5G64500, AT5G64640, AT5G64780, AT5G64855,
AT5G65030, AT5G65040, AT5G65130, AT5G65180, AT5G65205, AT5G65207, AT5G65240, AT5G65305, AT5G65980, AT5G66050, AT5G66070, AT5G66080, AT5G66270, AT5G66790, AT5G66840, AT5G66900, AT5G67140, AT5G67200, AT5G67220, AT5G67385, AT5G67410, AT5G67430, AT5G67540, AT5G67640, ATAUX2-11,
ATB' BETA, ATBCAT-5, ATBETAFRUCT4, ATBRXL2, ATG13, ATG18B, ATG6, ATG8B, ATG8E, ATG8G, ATHB13, ATI1, ATL1F, ATL4H, ATL63, ATL9, ATLIG4, AtMT4a, ATMYC1, ATPK7, ATS1, AtS40-3, AtSec20, ATSRL1, ATTPPA,
ATTPS6, ATUBC2-1, AUD1, AUG6, AVA-P2, B73, BAC2, BAG2, BAM1, BAM4, BAM6, BAP2, BAS, BAT5, BBX10, BBX9, BCAT-1, BCAT-2, BCAT3, BCS1, BDG1, BEH1, BETA-OHASE 1, BG1, BG3,
BGAL12, BGAL15, BGAL17, BGAL4, BGLU1, BGLU10, BGLU31, BGLU46, BHLH100, BHLH101, bHLH121, BIK1, BIO1, BIP3, BIR6, BLH11, BLH3, BLH8, BOA, BOP1, BOP2, BOR4, BOR5, BPC1, BPC7,
BPS1, BPS3, BRCC36A, BRH1, BRL3, BRX, BRXL1, BSK8, BT1, BUB3.1, BUB3.2, bZIP1, BZIP49, bZIP68, bZIP75, C/VIF1, C2, CA2, CAD5, CAF2, CAL, CAO, CAP1, CASP5, CAT3,
CAX3, CAX4, CB5-C, CBF4, CBL1, CBL5, CBL7, CBSX3, CCD7, CCD8, CCH, CCL, CDA1, CDC25, CDEF1, CDG1, CDKB2;1, CDKC;1, CDL1, CDR1, CEG, CEL5, CEN2, CEP1, CEP2,
CEP3, CER7, CESA6, CESA9, CFM3A, CGL1, CHI, ChiC, CHLM, chr31, CHUP1, CHX14, CHX20, CHX6A, CID12, CID13, CID6, CIPK12, CIPK13, CIPK19, CKB3, ckl12, CKL13, CKL6, CKS,
CLC2, CLE10, CLE12, CLE14, CLE16, CLE18, CLE26, CLE9, CLF, CLL1, CLO4, CLPC1, CLPR4, CLPX, CM1, CM3, CML11, CML41, CML42, CNGC15, CNGC16, COBL10, COPT3, COPT5, CORI3,
cpHsc70-1, cpHsc70-2, CPISCA, CPK14, CPK15, CPK16, CPK17, CPK20, CPK22, CPK25, CPK29, CPK5, CPL2, CPNIFS, cPT5, cPT9, CRCK2, CRD1, CRF1, CRF6, CRF8, CRK12, CRK13, CRK14, CRK16,
CRK18, CRK19, CRK23, CRK25, CRK26, CRK30, CRK31, CRK36, CRK7, CRK8, CRR3, CRR41, CRR6, CRT1b, CRTISO, CRY2, CSI1, CSLA01, CSLA11, CSLB01, CSLB02, CSLB03, CSLB04, CSLG1, CSLG2,
CUC1, CVL1, CXE13, CXE18, CXIP4, CXXS1, CYC1BAT, CYC3B, CYCA3;3, CYCD1;1, CYCD7;1, cycp3;1, CYCP4;3, CYP38, CYP702A3, CYP704A1, CYP704B1, CYP705A12, CYP706A3, CYP706A7, CYP710A1, CYP710A3, CYP711A1, CYP714A1, CYP716A1,
CYP718, CYP71A23, CYP71A25, CYP71B2, CYP71B23, CYP71B3, CYP71B34, CYP71B38, CYP71B9, CYP72A7, CYP76C2, CYP76C4, CYP76G1, CYP78A6, CYP78A8, CYP83B1, CYP86C1, CYP86C2, CYP86C3, CYP86C4, CYP89A2, CYP89A5, CYP89A7, CYP94B3, CYP96A1,
CYP96A14P, CYP96A15, CYP96A2, CYP96A5, DABB1, DAN1, DAR5, DAR7, DAZ2, DBE1, DBR1, DCL1, DCL4, DEG13, DEG2, DEG3, DELTA-OAT, DES-1-LIKE, DGAT3, DGK1, DGS1, DI21, DIN10, DIN9, DIS1,
DJ1A, DJ1B, DL1, DLAH, DML1, DOF4.7, DOGT1, DOR, DOX1, DPB, DPBF2, DPD1, DPE1, DPE2, DREB2A, DRP4A, DRP4C, DRT112, DTX35, DUF4, DUO3, DYT1, E13L3, EB1B, EBS3,
EC1.2, EC1.3, ECH2, ECT8, EDA1, EDA12, EDA14, EDA24, EDA30, EDA31, EDA36, EDA8, EIF4A1, EIF4B2, EIF4G, EIR1, ELF3, ELF4, ELP6, EMB1270, emb1379, EMB1467, emb1473, EMB1674, emb2004,
emb2170, EMB2217, EMB2271, emb2394, EMB2453, emb2731, emb2742, emb2746, EMB2758, EMB2766, EMB3006, EMB3103, EMB3119, EMF1, EML3, ENA, ENDO5, ENO1, ENODL18, ENODL20, ENODL3, ENODL4, EP1, EPR1, ERD1,
ERD2B, ERD7, ERF110, ERF2, ERG28, ERH3, ERL1, ERO1, Erv1, ESL1, ESP, ESP1, EXO70A3, EXO70C2, EXO70H1, EXO70H3, EXO70H7, EXPA10, EXPA16, EXPA5, EXPA6, EXPB2, EYE, FAB1B, FACT,
FAD3, FAD6, FADA, FAP1, FAP3, FBH3, FBH4, FBW2, FH, FH3, FHY1, FIP2, FLA10, FLA17, FLS5, FOLB2, FRD3, FRO5, FRO7, FRS1, FTA, ftsh3, FTSH8, FUM2, FUR1,
FUT11, FY, FZR3, G18F, G3Pp2, GA2, GAD5, GAE3, GAE5, GALK, GALS2, GAMMA-VPE, GAMT1, GASA2, GATA19, GATA2, GATA23, GATA9, GATL3, GATL4, GAUT10, GAUT14, GAUT2, GCL2, GCS1,
GDPD2, GEM, GER1, GFAT, GGP3, GGPS2, GH9A1, GH9B11, GH9B13, GH9B14, GH9B15, GH9B16, GH9B6, GIF2, GL2, GLB3, GlcNAc1pUT2, GLIP1, GLN1;4, GLP4, GLP6, GLP7, GLR2.3, GLR2.4, GLR2.5,
GLR3.4, GLTP1, GLX2-4, GLYI4, GLYI8, GMD1, GME, GMI1, GNA1, GOA, GolS1, GolS4, GOX1, GPAT1, GPAT2, GPAT5, GPX2, GRF3, GRF8, GRH1, GRP16, GRP19, GRP2B, GSL05, GSL09,
GSO1, GSTF12, GSTF4, GSTF7, GSTU12, GSTU14, GSTU18, GSTU2, GSTU7, GTC2, GTE2, GTE3, GTR1, GulLO3, GulLO6, GUN5, GUT1, GUT15, GXM3, HA4, HA8, HAB1, HAC12, HAI1, HAK5,
HAL3A, HAM2, HAT3.1, HB-7, HB16, HB2, HB21, HCD1, HCF173, HCT, HDA2, HDA9, HDG2, HDG7, HDR, HDS, HEMA2, HEMB1, hemf2, HEXO3, HGO, HIR2, HIS1-3, HK2, HKT1,
HLS1, HMA2, HMA5, HMGB1, HO4, HON4, HR4, HSFA3, HSFB4, HSL1, HSP91, HST, HTB9, HUB2, HVA22F, HVA22H, HVA22J, HYR1, IAA10, IAA13, IAA18, IAA29, IAA31, IAA33, IAA34,
IAA5, IAA9, IBH1, ICDH, ICK1, ICK5, ICR1, IDA, IDD1, IDD2, IDH-IV, IDH-V, IDL3, IDL5, ILL5, ILR1, ILR2, IMPA-5, INDH, INP1, IPS1, IPT2, IPT5, IQD10, IQD13,
IQD19, iqd2, IQD26, IQD3, Iqd4, IQD5, IRE, IRX14-L, ISA1, ISU1, ITPK1, IVD, JAL33, JLO, KAC2, KAN3, KAT1, KCS12, KCS19, KCS6, KDTA, KEA3, KEG, KEU, KIS,
KLCR1, KLCR3, KMS1, KNAT6, KNAT7, KPL, KT1, KT2/3, KT5, KUP9, LAC10, LAC5, LAC6, LAG13, LBD1, LBD19, LBD41, LBO1, LCAT3, LCR15, LCR38, LCR43, LCR54, LCR58, LCR60,
LCR76, LCR85, LCV2, LEA14, LEA3, LFY, LIG6, LIN2, LINC4, LLG1, LOG5, LON3, LOX6, LPAT3, LPLAT2, LpxD1, LpxD2, LRX1, LSF1, LSMT-L, LTL1, LTPG1, LUL4, LURP1, LysoPL2,
MAN1, MAN7, MAP1B, MAP2B, MAP65-2, MAP65-8, MAP65-9, MAPKKK13, MAPKKK16, MAPKKK21, MAPKKK5, MBD10, MBD9, MBF1A, MBP2, MC3, MC5, MC9, MCCA, MCD1, MCM2, MCM5, MCT2, MEA, MEB1,
MEE13, MEE48, MEE66, MEE69, MEK1, MES10, MES19, MES7, MES8, MES9, MET18, MGD1, MGL, MGP, MGT3, MHK, MIF3, MIOX2, MIR156h, MIR162a, MIR163, MIR164a, MIR164c, MIR172c, MIR172d,
MIR172e, MIR2111a, MIR2111b, MIR393b, MIR399c, MIR400, MIR416, MIR777, MIR780, MIR822, MIR834, MIR842, MIR846, MIR847, MIR851, MIR867, MKK8, MLO13, MLP168, MMD1, MNS3, MO1, MOP10, MP, MPK1,
MPK2, MPK20, MS2, MSL2, MSL9, MT1C, MTM1, MUM2, MUR1, MYB10, MYB105, MYB109, MYB115, MYB117, MYB12, MYB120, MYB15, MYB16, MYB20, MYB31, MYB45, MYB46, MYB49, MYB76, MYB83,
MYB84, MYB85, MYB87, MYB88, MYB96, MYB97, MYB98, NAC003, NAC006, NAC010, NAC012, NAC023, NAC024, NAC041, NAC042, NAC046, NAC048, NAC052, NAC053, NAC058, NAC061, NAC070, NAC073, NAC074, NAC083,
NAC084, NAC090, NAC094, NAC2, NACA5, NAGS1, NAKR3, NANA, NAP1;4, NAP7, NARA5, NAS2, NAT7, NAT8, NATA1, NCED5, NCRK, NDB2, NDT1, NEK4, Nek7, NET2C, NF-YA2, NF-YB12, NF-YB13,
NF-YB3, NF-YB8, NFD4, NHL1, NHL25, NHX2, NHX6, NIC2, NIC3, NIK1, NIMIN1, NIP1;2, nMAT1, NMNAT, NMT1, NOV, NOXY2, NPC4, NPGR1, NPR3, NPY4, NQR, NRAMP6, NRP2, NRPB6B,
NRPD1A, NRPD7, NRT1.1, NRT1.7, NRT2.6, NSP3, NSP5, NTL, NTL9, NTMC2T2.1, NTMC2T6.2, NTT1, NUDT10, NUDT11, NUDT22, NUDT8, NUDX13, OBP4, OCT1, OEP6, OFP17, OFP3, OFP4, OLEO2, OPR2,
OPT5, ORA59, ORC1B, ORG1, ORP3B, ORP4B, OTP86, OVA5, OZF2, p24beta2, p24delta5, PAB1, PAB2, PAB6, PAH1, PAL1, PAL4, PAO2, PAP1, PAP17, PAP28, PAP29, PAP6, PAP85, PAPP2C,
PAR1, PCAP1, PCB2, PCK1, PD1, PDAT, PDE247, PDE327, PDE337, PDE345, PDF2.1, PDH-E1 BETA, PDK1, PDLP8, PDS1, PDV2, PDX1.2, PE11, PELPK2, PEN1, PEPC1, PER64, PERK11, PERK14, PERK4,
PERK6, PEX10, PEX11D, PFC1, PFK7, PFT1, PG1, PGAZAT, PGSIP3, PHB5, PHB7, PHOT1, PHS1, PHS2, PHT1;1, PHT1;5, PHV, PHYLLO, PI, PIF4, PIF7, PIMT2, PIN1, PIP3, PIP5K9,
PIPK11, PIRL3, PIRL5, PIRL6, PK3, PKS1, PKT4, PLAT2, PLDGAMMA1, PLIM2b, PLL5, PLP1, PLT2, PMEI5, PMT1, PNC1, PnsL1, POP2, POR C, PP2-A13, PP2-B1, PP2-B10, PP2-B5, PP2-B6, PP2C5,
PPa5, PPOX, PPR336, PPR596, PQL3, PR1, PR4, PRA1.A1, PRA1.A3, PRA7, PRA8, PRB1, PRK, PRK5, PRL, PRMT10, PRMT6, PROPEP5, PRS2, PRXCA, PS2, PSAE-1, PSAF, PSAH2, PSAL,
PSB28, PSBO2, PSD2, PSF2, PSKR1, PSRP6, PSY, PTAC16, PTAC18, PTB2, PTEN1, PTR5, PUB15, PUM22, PUP1, PUP10, PUP3, PUP6, PUR7, PUT1, PUX3, PVA12, PWD, PWP2, PYD1,
PYD4, PYL3, PYL7, PYR4, QUA1, RAB28, RAB8C, RABA1g, RABB1a, RABE1c, RABG1, RAC2, RAD23A, RAD23B, RAD9, RALFL19, RALFL20, RALFL5, RANBP1, RBL4, RBOHB, RBP45B, RCAR1, RCI2A, RD19,
RD2, RD20, RDM4, RDUF1, RDUF2, RECA3, REM1, REM22, RFC1, RGF3, RGLG4, RGP3, RGXT2, RH20, RHA1B, RHB1A, RHL41, RHS16, RIC3, RIC4, RIC5, RID2, RK1, RK3, RL5,
RLK4, RLM1, RLM3, RLP1, RLP12, RLP20, RLP22, RLP23, RLP27, RLP30, RLP36, RLP40, RLP47, RLP48, RLP50, RLP51, RLP54, RLP55, RMA1, RNS1, RNS2, RNS3, ROD1, ROP1, ROPGAP3,
ROPGEF1, ROPGEF10, ROPGEF7, ROPGEF9, RPD1, RPI2, RPL, RPL18, RPN12b, RPN1A, RPS17, RPS5, RPT5B, RR16, RR17, RR18, RR20, RRP41, RS31a, RSH2, RSW10, RTFL10, RTFL22, RTFL4, RTFL6,
RTFL9, RTL3, RTM3, RUB1, RUG3, RWA1, S6K2, SAE1A, SAL2, SAP7, SARA1A, SAUR20, SAUR22, SAUR23, SAUR26, SAUR27, SAUR28, SAUR29, SBP2, SBTI1.1, SCAMP4, SCAMP5, SCE1, SCI1, SCL21,
SCL33, SCP2, scpl20, scpl29, scpl36, scpl44, SCPL7, SCRL23, SCRL27, SDG21, SDG40, SDH1-2, SDH2-1, SDP1, SDP1-LIKE, SDR4, SEC, SEC15A, SEF, SEN2, SERAT2;1, SGR2, SHB1, SHD, SHH1,
SHN1, SHP2, SIP1, SIP2, SIP4, SK10, SK13, SK15, SK21, SK42, SK5, SK6, SK8, SK9, SKIP1, SKIP3, SKL1, SKOR, SKP2A, SKP2B, SKS1, sks10, sks14, sks18, SKS2,
sks8, SLAH1, SLK2, SMAP2, SMB, SmD3, SMO1-1, SNC1, SNL1, SNL6, SNRK2-8, SNRK2.5, SOM, SOT12, SOUL-1, SP1L5, SPA3, SPK1, SPP1, SPP2, SPPA, SPPL2, SPPL5, SPS3F, SPT,
SPT1, SQD2, SQS2, SRD2, SRF4, SRF7, SRO5, SRP2, SS2, SSL1, SSP, SSP5, STN7, STO, STP12, STP14, STP4, STP6, STZ, SUB1, SUC7, SUMO1, SUT4, SVL4, SVR7,
SWEET2, SWEETIE, SWN, SYD, SYP112, SYP131, SYP52, SYTD, TAF11b, TAF7, TAP38, TAPX, TASIR-ARF, TBL11, TBL24, TBL28, TBP1, TCH2, TCH4, TED4, TEL2, TEM1, TET13, TET14, TET3,
TGA9, TGG2, TH1, THFS, THH1, THIC, THO1, THO7, Tic20-IV, TIL, TIM17-1, TIM44-2, TIR1, TK1a, TKL, TLP3, TMAC2, TMN6, TO1, TOP1BETA, TOPP9, TOZ, TPI, TPPG, TPPH,
TPR12, TPR13, TPR14, TPR2, TPR7, TPS02, TPS10, TPS9, TPX1, TRFL1, TRFL3, TRFL4, TRH1, TRM13, TRM23, TRM3, TRM31, TRN2, TRP1, TRXF2, TSD2, TT1, TT10, TTG2, TTL4,
TUB4, TUB6, TUF, TY1, U1A, U2.3, U2B'', U3D, U4.2, U6-29, UAH, UBC29, UBC30, UBC32, UBC5, UBC6, UBP1, UBP11, UBP18, UBQ10, UBQ11, UCP3, UCP5, UGD2, UGE3,
UGE5, UGLYAH, UGT72E2, UGT73B4, UGT73C2, UGT73C6, UGT74B1, UGT74D1, UGT76C1, UGT76D1, UGT76E12, UGT85A4, UGT87A2, UGT89B1, UKL3, UKL5, UMAMIT20, UMAMIT24, UMAMIT28, UMAMIT32, UMAMIT36, UMAMIT42, UNE12, UNE14, UNE18,
UNE9, UPI, UPS1, URH1, URH2, UTr7, UXS3, UXS5, VAG2, VAMP723, VAR3, VAT1, VDD, VEL1, VFB2, VHP2;2, VIP1, VIP2, VIP4, VLN5, VPS15, VPS28-2, VPS34, VPS46.2, VPS9B,
VSP1, VSR7, WAG1, WAK2, WAK3, WAK5, WAKL5, WAVE2, WCRKC1, WDL1, WIH3, WIN2, WLIM1, WNK1, WNK2, WNK5, WR3, WRKY25, WRKY26, WRKY29, WRKY42, WRKY49, WRKY58, WRKY75, WRNEXO,
XERO1, XGD1, XIE, XIP1, XK-1, XLG2, XND1, XTH17, XTH18, XTH19, XTH21, XTH24, XTR6, XYL4, XYP1, YKT61, YLS2, YSL2, YSL6, YSL7, YUC10, YUC4, YUC7, YUC8, ZAT11,
ZAT6, ZAT7, ZF2, ZFHD1, ZIP11, ZIP5, ZKT, ZPR1, ZR3, ZW9

Family: NAC
Product: NAC domain containing protein 83
GEO sample: GSM1925566
